# RIOK2 (RIO kinase 2)

Organism: Homo sapiens
Source: KEA3, BioGRID 2021 library
Content: binding partners from BioGRID

Interacting proteins (41):
- BEND3 (BEN domain containing 3)
- XPO1 (exportin 1)
- RECQL4 (RecQ like helicase 4)
- PLEKHA4 (pleckstrin homology domain containing A4)
- CPAP (centrosome assembly and centriole elongation protein)
- EFTUD2 (elongation factor Tu GTP binding domain containing 2)
- HECTD1 (HECT domain E3 ubiquitin protein ligase 1)
- CSNK2A1 (casein kinase 2 alpha 1)
- VPS16 (VPS16 core subunit of CORVET and HOPS complexes)
- RELA (RELA proto-oncogene, NF-kB subunit)
- RPRD1A (regulation of nuclear pre-mRNA domain containing 1A)
- EWSR1 (EWS RNA binding protein 1)
- HP1BP3 (heterochromatin protein 1 binding protein 3)
- PRDM16 (PR/SET domain 16)
- APP (amyloid beta precursor protein)
- ACACA (acetyl-CoA carboxylase alpha)
- EGLN3 (egl-9 family hypoxia inducible factor 3)
- PYHIN1 (pyrin and HIN domain family member 1)
- TNFAIP3 (TNF alpha induced protein 3)
- EIF3B (eukaryotic translation initiation factor 3 subunit B)
- HNRNPU (heterogeneous nuclear ribonucleoprotein U)
- PPP1CC (protein phosphatase 1 catalytic subunit gamma)
- G3BP1 (G3BP stress granule assembly factor 1)
- SERBP1 (SERPINE1 mRNA binding protein 1)
- GRB7 (growth factor receptor bound protein 7)
- NR2C2 (nuclear receptor subfamily 2 group C member 2)
- VPS35 (VPS35 retromer complex component)
- SMAD3 (SMAD family member 3)
- MYC (MYC proto-oncogene, bHLH transcription factor)
- TAFA3 (TAFA chemokine like family member 3)
- BCAR1 (BCAR1 scaffold protein, Cas family member)
- EIF3A (eukaryotic translation initiation factor 3 subunit A)
- EGFR (epidermal growth factor receptor)
- HBP1 (HMG-box transcription factor 1)
- EIF3L (eukaryotic translation initiation factor 3 subunit L)
- TXNL4B (thioredoxin like 4B)
- GFUS (GDP-L-fucose synthase)
- TSR1 (TSR1 ribosome maturation factor)
- PARP1 (poly(ADP-ribose) polymerase 1)
- MRPS27 (mitochondrial ribosomal protein S27)
- VPS26A (VPS26 retromer complex component A)
